vasculitis
Mus musculus, Alliance of Genome Resources disease annotations

A vascular disease that is characterized by inflammation of the blood vessels.

Identifier: DOID:865
Synonyms: Angiitides; Angiitis; Vasculitides
Parent terms: is a vascular disease
Child terms with annotated genes: Cogan syndrome (2); retinal vasculitis (21); thromboangiitis obliterans (18); Behcet's disease (87); Kawasaki disease (25); central nervous system vasculitis (36); phlebitis (16); Arteritis (50); Systemic Vasculitis (18); hypersensitivity vasculitis (17)
Evidence codes: IEA electronic annotation

Associated genes (23):
- Aicda (activation-induced cytidine deaminase): marker via orthology, IEA based on AICDA (Hsa)
- Cast (calpastatin): implicated via orthology, IEA based on CAST (Hsa)
- Ccl12 (C-C motif chemokine ligand 12): implicated via orthology, IEA based on CCL2 (Hsa)
- Ccl2 (C-C motif chemokine ligand 2): implicated via orthology, IEA based on Ccl2 (Rno); IEA based on CCL2 (Hsa)
- Csf3 (colony stimulating factor 3 (granulocyte)): implicated via orthology, IEA based on CSF3 (Hsa)
- Hck (Hck proto-oncogene, Src family tyrosine kinase): implicated via orthology, IEA based on HCK (Hsa)
- Il10 (interleukin 10): marker via orthology, IEA based on IL10 (Hsa)
- Il18 (interleukin 18): implicated via orthology, IEA based on Il18 (Rno)
- Lyn (Lyn proto-oncogene, Src family tyrosine kinase): implicated via orthology, IEA based on LYN (Hsa)
- Mpo (myeloperoxidase): implicated via orthology, IEA based on MPO (Hsa)
- Nos3 (nitric oxide synthase 3, endothelial cell): implicated via orthology, IEA based on NOS3 (Hsa)
- Serpina3a (serine (or cysteine) peptidase inhibitor, clade A, member 3A): implicated via orthology, IEA based on SERPINA3 (Hsa)
- Serpina3b (serine (or cysteine) peptidase inhibitor, clade A, member 3B): implicated via orthology, IEA based on SERPINA3 (Hsa)
- Serpina3c (serine (or cysteine) peptidase inhibitor, clade A, member 3C): implicated via orthology, IEA based on SERPINA3 (Hsa)
- Serpina3f (serine (or cysteine) peptidase inhibitor, clade A, member 3F): implicated via orthology, IEA based on SERPINA3 (Hsa)
- Serpina3g (serine (or cysteine) peptidase inhibitor, clade A, member 3G): implicated via orthology, IEA based on SERPINA3 (Hsa)
- Serpina3i (serine (or cysteine) peptidase inhibitor, clade A, member 3I): implicated via orthology, IEA based on SERPINA3 (Hsa)
- Serpina3j (serine (or cysteine) peptidase inhibitor, clade A (alpha-1 antiproteinase, antitrypsin), member 3J): implicated via orthology, IEA based on SERPINA3 (Hsa)
- Serpina3k (serine (or cysteine) peptidase inhibitor, clade A, member 3K): implicated via orthology, IEA based on SERPINA3 (Hsa)
- Serpina3m (serine (or cysteine) peptidase inhibitor, clade A, member 3M): implicated via orthology, IEA based on SERPINA3 (Hsa)
- Serpina3n (serine (or cysteine) peptidase inhibitor, clade A, member 3N): implicated via orthology, IEA based on SERPINA3 (Hsa)
- Tbk1 (TANK-binding kinase 1): implicated via orthology, IEA based on TBK1 (Hsa)
- Tslp (thymic stromal lymphopoietin): marker via orthology, IEA based on TSLP (Hsa)

Further genes annotated to more specific terms (131):
Dll1 Cpb2 F5 Mbl2 Il21r Cx3cl1 Dscaml1 Tgfbi Pon1 H2-Ab1 H2-DMb2 Chi3l1 H2-Q10 Dhcr7 Fas Clu Cx3cr1 Cd40 Il17a Ccl26 Vegfa Crh Itga2 Hmgb1 Mmp3
Fut2 Tgfb1 Mfge8 Ucn H2-Q2 H2-M2 Mmp9 Vdr Hspa1a Proz H2-D1 H2-K1 Ager Il6 Mir155 Hspa1l Vcam1 Ccr3 Cd86 Vtn Slc11a1 Stat3 Abcb1b Adipoq H2-L
Selp Ikbkg Cd36 Stat4 Fcgr4 Il23r Fcgr3 Mlx Il5 H2-Q8 Icam1 Irf8 Crp H2-Q7 H2-M3 H2-DMa Ptpn22 Fut2b H2-Aa Hmox1 Kng1 Abcb1a Edn1 Flt1 H2-M10.2
H2-DMb1 Tnfrsf1a Hp Vwf Ctla4 Ccr5 Ccr2 Mefv Crhr1 Il2 Cfb Csf2 Nat1 Nod2 H2-M10.1 Cyp1a1 Agt Serpine1 Tnf Cd40lg Il1rn H2-T23 Nat2 Tlr4 Igf1
H2-Eb2 H2-Q6 Mmp2 Thbd Nat3 Eln Tlr2 Ace Il4 H2-Q4 Nppb Itgam Kng2 Btnl2 Il27 H2-M10.4 Gdnf Gfra1 Sod1 Jag1 Il1b H2-Q1 Fgf2 Fcgr2b Tlr3
H2-Eb1 Plat Timp1 Cat Vim Ifng
